nucleoside triphosphate metabolic process
Candida albicans SC5314, Gene Ontology annotations

The chemical reactions and pathways involving a nucleoside triphosphate, a compound consisting of a nucleobase linked to a deoxyribose or ribose sugar esterified with triphosphate on the sugar.

Identifier: GO:0009141
Synonyms: nucleoside triphosphate metabolism
Parent terms: is a phosphorus metabolic process
Child terms with annotated genes: nucleoside triphosphate biosynthetic process (24); nucleoside triphosphate catabolic process (1); ATP metabolic process (39); CTP metabolic process (3); GTP metabolic process (2); UTP metabolic process (1)
Aspect: biological process
Evidence codes: IBA biological aspect of ancestor

Genes annotated directly (1):
- CAALFM_C405980CA (nucleotide diphosphatase/phosphodiesterase): involved in, IBA

Further genes annotated to more specific terms (45):
ATP1 ATP14 ATP16 ATP17 ATP18 ATP19 ATP2 ATP20 ATP3 ATP4 ATP5 ATP6 ATP7 ATP8 ATP9 CAALFM_C203210WA CAALFM_C204340CA CAALFM_C406230CA CAALFM_C603130WA CAALFM_C700060CA CDC19 ENO1 FBA1 FMP28 GLK1
GLK4 GND1 GPM1 GPM2 HAM1 HXK1 HXK2 IMH3 PFK1 PFK2 PGI1 PGK1 QCR10 STF2 TDH3 TFP1 TPI1 URA7 VMA2 YNK1
